Organism: Homo sapiens
Source: miEAA, NPInter mature

microRNAs (12):
- hsa-miR-3529-5p
- hsa-miR-4770
- hsa-miR-582-3p
- hsa-miR-299-3p
- hsa-miR-139-3p
- hsa-miR-296-3p
- hsa-miR-485-3p
- hsa-miR-6088
- hsa-miR-452-3p
- hsa-miR-143-3p
- hsa-miR-106a-3p
- hsa-miR-539-3p

microRNA set: AC009948.5
